microRNA set: tetrahydrobiopterin biosynthetic process (GO:0006729)
Species: Homo sapiens
Database: miEAA, GO Annotations indirect mature

microRNAs (84):
hsa-miR-4478 hsa-miR-935 hsa-miR-4649-3p hsa-miR-4692 hsa-let-7f-5p hsa-miR-940 hsa-miR-6808-5p hsa-let-7a-5p hsa-miR-24-3p hsa-miR-490-3p hsa-miR-6884-5p hsa-miR-4802-3p hsa-miR-582-5p hsa-miR-503-5p hsa-let-7b-5p hsa-miR-34a-5p hsa-miR-4458 hsa-miR-335-5p hsa-miR-6746-5p hsa-miR-1273h-5p hsa-miR-15b-5p hsa-miR-30b-3p hsa-miR-18a-5p hsa-miR-494-3p hsa-miR-665
hsa-miR-1304-5p hsa-miR-3192-5p hsa-miR-4722-5p hsa-miR-193b-3p hsa-miR-1-3p hsa-miR-6765-5p hsa-miR-4514 hsa-miR-8077 hsa-miR-655-5p hsa-miR-124-3p hsa-miR-3689b-3p hsa-miR-99b-5p hsa-miR-25-3p hsa-miR-4451 hsa-miR-6785-5p hsa-miR-490-5p hsa-let-7d-5p hsa-miR-4728-5p hsa-miR-1910-3p hsa-miR-149-3p hsa-miR-3689a-3p hsa-miR-6780a-5p hsa-miR-4645-5p hsa-miR-3929 hsa-miR-6883-5p
hsa-miR-4673 hsa-miR-8055 hsa-miR-3689c hsa-miR-6831-5p hsa-miR-6893-5p hsa-miR-101-3p hsa-miR-192-5p hsa-miR-3927-3p hsa-miR-485-5p hsa-miR-6511a-5p hsa-miR-98-5p hsa-let-7g-5p hsa-miR-4717-3p hsa-miR-7160-5p hsa-miR-4302 hsa-miR-215-5p hsa-miR-4663 hsa-miR-298 hsa-miR-4500 hsa-miR-648 hsa-miR-4768-3p hsa-miR-6799-5p hsa-miR-7851-3p hsa-miR-1911-3p hsa-miR-1827
hsa-miR-6771-5p hsa-let-7e-5p hsa-miR-7106-5p hsa-miR-942-3p hsa-miR-26b-5p hsa-let-7i-5p hsa-miR-6779-5p hsa-miR-93-3p hsa-let-7c-5p
